# mitotic sister chromatid separation (GO:0051306)

Organism: Homo sapiens
Source: miEAA, GO Annotations indirect mature

microRNAs (4):
hsa-let-7a-5p, hsa-miR-124-3p, hsa-miR-193b-3p, hsa-miR-218-5p
